Organism: Mus musculus (genes given as human orthologs)
Source: Harmonizome dataset Allen Brain Atlas Adult Mouse Brain Tissue Gene Expression Profiles
Set type: tissue
Association: gene-tissue associations by differential expression of gene across tissues
Measurement: gene expression by in situ hybridization

High expression (944):
CD300LB, ZSWIM1, FIGNL1, SERPINA7, GSX1, TRARG1, SERF2, B3GNT7, MYH14, LPXN, FITM2, SLMAP, MAFB, ADAM30, CD28, GNA14, CNTFR, MEX3A, TMEM186, CD200R1L, PRAP1, NMNAT2, PPP1R3D, SLC16A7, RASL12,
LPP, ACKR5, PYGM, ST7, CCPG1, CCDC85A, PIK3C2A, ANXA9, KANSL3, WDR76, CHRNA9, ELOVL2, UNC119B, CCDC117, VEGFC, CCDC14, SVEP1, CA7, VWC2, CHCT1, CKM, COX4I2, SERPINB9, HMCES, CCDC126,
TMPRSS7, CYP4F12, PAQR4, CPNE3, STXBP3, EZR, WDR36, MORC1, KCTD8, CDC40, ZFP36L1, LRRC8A, TESMIN, TEDC2, MREG, NRM, ATP5MG, PRMT3, RAD51D, STON1, GZMA, MUC6, PCGF1, SUSD6, GGH,
PGGT1B, ACER2, TXLNA, EOGT, OTUD7B, PLAG1, MNAT1, UBL3, GRK2, ARID5A, FAF1, CDH3, EDAR, RTL4, SUV39H2, COL27A1, ANAPC11, DOK3, TBC1D7, TAS1R2, ADGRF2P, FCER1A, APLP2, JHY, MALSU1,
DTX2, AP5B1, DOCK2, MSANTD4, DELE1, PRSS50, CRYBA2, S1PR3, EEF1AKMT2, FMN1, PCDHGB7, SOAT1, ESAM, ACSM2A, LGALS3, SLC36A3, AP5S1, AADACL4, SMC1B, TAF6, DCTD, TFAP2A, ATP1B2, SH2B1, GLDN,
DDAH2, DVL3, HOXB9, EFNB1, TDRD9, SCYL3, SOX6, LEP, UBE2D2, SPRR3, SPHKAP, GLIPR1L2, ARHGEF12, SAP130, HSD17B12, TSSC4, FAM174C, OIT3, SF3B5, RAD23A, ABHD16B, ADCK2, BZW2, ITGB8, FZD9,
INHBB, MRM1, CXCR5, WHRN, OR51S1, PITRM1, KYNU, PDRG1, PSME2, CUL2, STMN2, GATA3, STYK1, DHDH, ASB11, GNAT3, LYRM9, IGFBP2, C1orf115, TSEN54, ZNF175, OCLN, RBMX, HAAO, P2RY13,
NOL10, IFFO1, LSAMP, PABPC1L, SEMA7A, NSUN5, RHOQ, BPIFA2, TNMD, OTOG, CUL5, SAXO2, RSBN1, ARMC7, PKHD1, TEX13A, CDC37, ZNF488, MTHFD1, GRSF1, KCNQ4, RAI2, RAP1GAP2, MPP7, ADAMTS20,
TRPC5, TWIST1, FBXL9P, GARIN5A, NR1D2, CLMP, SOS2, SLC16A9, STARD13, MRPL1, RIMKLA, SYNRG, TBX10, IFNE, ING3, CCDC63, CWC22, NOTCH2, SGMS2, BRPF1, CHST14, SYNDIG1L, SSC4D, PEX10, SLC35G1,
TMEM120B, THYN1, CCNI, PLPPR1, GNPDA1, NFE2, C8B, NFIC, ATAD3A, PPM1B, ZNHIT6, LGMN, CNOT9, TMEM154, OTOP2, CEP70, NEUROG2, MICALL1, SP110, ALKBH4, GRIN2C, CLDN1, VWA3B, ADA, ADRA1A,
LOC100130301, CDH17, KLC3, RANBP10, TERT, HSPBAP1, ITPK1, PPP1R27, TIMM44, ASPRV1, CCDC171, TAX1BP3, CXorf65, YIPF6, C1orf116, DENND10, FBLN5, DNAJC15, CKB, CYSLTR1, FGD4, OR51B6, NGFR, BBOF1, OTX2,
TRPM3, GJA5, CD164, CLDN2, WLS, ALKBH5, TP63, SAP30L, MS4A3, TMEM98, ATAD2B, ARHGAP33, WDR86, ZIC2, ZNF717, SH2D1B, CLEC16A, SULT1C2, ZNF521, ADGRA2, L3MBTL4, DIPK1C, ASTN2, CFAP91, ADGRG4,
MRPL17, LRRC32, ADSS1, ACTR6, CASZ1, TNFSF12, POU2F3, LDAF1, KRT23, ALPK2, SOSTDC1, SLC6A17, DHPS, BPIFB2, SNAI1, SH2D4B, CCDC157, CLEC6A, SHPRH, GAS2L3, TSFM, DHX29, RPGRIP1, PIEZO2, SSTR3,
EPHX1, C12orf71, WDR54, ARRB1, TMC8, LCORL, TOR3A, PGPEP1, TP53BP2, U2SURP, HES2, SLC25A31, APOM, ACY3, PTGER4, CCL20, ADGRG3, ZYX, PPP3R2, SLC22A4, PBXIP1, MEI1, HP, TRPT1, SDHAF3,
OR52B4, ARIH2, GOLGA1, XYLB, EPN3, TSPAN8, POLD4, TMEM108, ZFAND4, VEGFA, OR2AG1, CROT, MAN2B2, GPRC5C, C12orf42, ATF6, FOXD3, TRPV4, WDSUB1, TCN2, KDM6A, ANKRD22, SLC2A10, GUCA2A, SLC25A19,
PLA2G7, CYP27A1, PHF3, GSX2, PCOLCE, RAPGEF3, PTHLH, FKBP7, SMC6, SDCBP, BHLHA9, SEC14L3, OR52J3, ZDHHC5, ATP5PD, OR52H1, PLA2G2F, PVALB, HEMK1, LDHD, PUS3, ACE, ELOVL5, USP37, GGPS1,
MAP3K14, FOXC1, RBM39, NPR3, MTRR, ZNF687, FOXP3, MEDAG, RIMS1, COTL1, NMNAT1, NNMT, CRYZ, NCKAP5, DNAH10, GEMIN6, ADAMTS8, LRIG3, ZFP28, PTAR1, SLC7A10, GRXCR2, ME3, GPR119, AP1M1,
ZNF627, GATA4, NUP153, PALM, COL9A3, P4HA2, MGAT3, MLST8, SSPOP, E2F7, ANXA5, PLK5, FGF20, KRT4, ISX, KCNJ10, STX18, APEX2, RASSF8, LOC81691, FUNDC2, GSTM5, FERMT1, PLA2G6, PALS1,
PDX1, XCL1, PAICS, MID1IP1, RASGRP4, DYNC1I1, CIC, PRCC, BOC, WFDC2, CHD7, TUSC1, A4GNT, CACTIN, TRAF2, CDH15, HIC1, ATL3, GLTPD2, GRIA4, STK24, CORIN, COX15, ECRG4, HOXC5,
ST8SIA2, RDH5, ATXN2, VAX2, TMEM120A, C15orf61, OR6A2, ADGRF3, ZNF616, NDP, LCP1, NACC2, SDR9C7, P3H2, NCOA1, KCTD18, SLC25A16, TKFC, C6orf141, ZCCHC8, ELAVL3, BANF1, MLLT1, RILP, SGK1,
MARVELD3, MUC20, PPIF, TAS2R46, CYP20A1, SPATC1, KIAA1614, TTLL5, PPP1R10, CPAP, MELTF, UTP11, ZNF790, ID1, INPP5B, ANK1, RNF207, GJA1, USP28, PAG1, GID8, SLC46A2, DNAH7, HYAL4, F11R,
OR4K2, PTH, SACK1H, NDUFS3, IGF2BP2, MMP24, PLA2G4D, OR1M1, SKI, PYCR3, MANSC4, MRPL47, PPP1R13B, ZNF605, COL8A1, SRGAP2, ZHX2, FAM78A, STX1B, TJP2, STXBP5L, IL6, NSMCE4A, SPOP, ELK3,
VASN, XKR8, SLC46A1, PDS5B, JMJD8, ZNF354C, OCA2, LSM11, FOS, NREP, BBS9, SLC16A1, OR6K2, BMP6, LURAP1, KCNK10, PROKR1, CD82, SLCO4A1, CCDC6, PKIB, IL25, GPR108, PHF21B, S100A8,
ZBTB46, CIMIP5, MRS2, GCKR, TGFBRAP1, MRPL13, ABCA4, SMAD7, SF3A1, ETV2, SEC11C, ATP2A3, SYNE1, RPUSD4, DTD2, LRAT, GLMP, ARMH3, WFDC1, JPT2, GAS6, PRXL2C, VPS33A, RNF43, ADAMTSL5,
METTL16, TAS2R39, RPTN, FGF1, NOL8, E2F2, ZC3H4, C6orf136, GBP2, OSGIN1, BNC2, MYBPC1, SCN10A, STK17B, MTRES1, ST3GAL2, YAE1, LOC100507656, PIR, VWA5B1, PLEKHG6, MAD2L2, GIT2, SPC24, FAM117A,
ENPP2, ZIC1, KIF3B, TRMT5, DPPA5, EIF2AK4, CYP11A1, MMS19, EMX2, FOXJ1, BTG1, YAP1, STAT6, SLC35D1, WIPF1, IRAG2, XKR5, RGL3, MTUS1, OLIG2, BNIP5, RORC, CHGB, IGLON5, MDGA1,
ATP6V0A2, BOLA3, KCNC1, CEP128, RGS1, FAM107A, AIFM3, DLST, CEP295NL, SUOX, CCL13, ABCA8, VWA3A, WDR5, SOBP, TP53INP2, TTC23, SSH2, BRD10, TRIM3, CADM3, GRIPAP1, VSIG10, ZBTB7A, SLC25A20,
CHN2, UNC13D, PKN2, AGR2, GNG13, DSE, GLS2, PITPNM1, DAAM2, TLL1, ECM2, LPAR2, COX6B2, HINFP, TAF4B, MYOF, ZNF467, EFCAB9, SLC45A2, NAGA, SIK2, CYP2F1, E2F8, MRPS24, MYADM,
PDIA4, SRM, CDC42BPA, LDLRAD3, TERB2, CDK5RAP3, GOSR1, ASPH, EPS8L1, PTPRB, PDE1C, LALBA, ITIH2, TERF2IP, PSPC1, CRTC2, ADARB1, DPF3, MRC2, E2F1, HPS1, FABP2, TBC1D1, IFT122, WNK2,
GRID2, NEFL, PABIR1, TCL1A, ESRP1, RPS6KA1, ASIC1, ZDHHC6, TNFRSF17, C1RL, EDF1, ENPEP, CLEC12B, ARHGEF19, PCP2, LMAN2, INCENP, SYCE1, CCR1, KCNE2, ICOS, IL12RB2, TMEM190, DYNLRB2, PRKAG1,
FZD4, PARD3, MTCH2, C2orf81, SNRK, NEUROD1, C1QTNF5, ALS2CL, SFXN5, WNT11, PTAFR, PICALM, MS4A2, NTN4, PFKFB3, GGACT, MPP3, LGI2, EMB, PLA2G10, SOWAHB, CBLN3, SLC25A40, CDK5RAP2, RHPN2,
KLHL30, DUSP5, EPX, FOLR1, EFR3B, PAXBP1, METTL23, URB1, VCAM1, PGAP6, NAF1, C3orf18, GLB1L2, LY6G6C, AQP5, EPS15L1, TRNP1, SAXO4, EPM2A, ANKRD40, BAZ1B, SYVN1, RBM15B, R3HCC1L, TEK,
PSD2, RAD21, DLL4, SHROOM4, RPL28, NOBOX, PAGR1, TIGAR, SLC29A4, C1orf21, TMEM69, KCNMB2, H1-0, KLRB1, AKT1, GLTP, NOTCH3, FBLN7, FAM219B, ARHGEF6, NFYA, SYT3, ATP8B1, MXRA8, PGLS,
STRA6, NUDT9, F5, MAPK10, SYPL1, GNG5, MLPH, OPA1, PHLDB1, PP2D1, PPFIBP2, ADCY8, HHEX, MAX, CCNT2, SBSN, QRFP, CFAP96, SLC9A3, ANKIB1, SIX2, EXPH5, DRC7, POLG2, PBX2,
WDFY1, RAB5C, CXXC5, FDXACB1, NUP107, RBM20, SP6, ESM1, MROH1, ARL13B, RASA4, SREBF1, BIRC5, ZNF317, CEBPA, GNL3, SLC12A2, TEX12, F13A1, MPPED2, FGF5, ARL1, CDC42EP1, ANKS1A, PLA2G2D,
FBXO40, NFE2L1, ADAM12, TEAD1, LAPTM4A, AK7, POLR3E, IQUB, TMOD1, CASQ2, SLC16A11, HIPK1, TLE3, CNKSR3, CD74, MRTO4, DMRT3, NUMA1, ZNF804A, CCDC33, TBC1D22B, POMC, POU2F1, SLC7A8, MAPKAPK2,
DGKZ, BAX, GPR132, UBE2M, MZB1, L3HYPDH, REC8, SEPTIN1, CFAP299, LPAR4, TMEM107, C16orf90, ERBIN, SLC25A30, INHBA, TRPC7, HEY2, HPN, TTC21A, CD226, HSD17B10, ANTXRL, KPTN, SNRNP40, CYP3A5,
SLC2A1, POMGNT2, TMC5, SH3BP1, SDR39U1, SORBS3, EHD1, CENPI, COL5A3, H4C16, LNX2, SPTB, TCIM, CHERP, PRX, UBE3D, NAPEPLD, ZNF208, RCOR2

Low expression (643):
CD80, EFCC1, PRDM6, TWNK, LIPH, MAGEB16, WDR72, ASB7, SELP, FAM76A, MRPS5, USP21, SNTG2, EDN2, PCDHA7, HGF, NT5C1B, RHAG, OSCP1, CYSLTR2, FCGBP, TMTC1, CACNG4, NSF, RDH16,
ZNF558, RPS6KL1, PKD1L1, DPYS, FAM228A, LRRC72, SAA2-SAA4, MYRF, SPRED3, AKT1S1, CUL4B, EFNA4, ZNF407, NPY2R, ASB4, GK2, IL17D, TMEM50A, SLAMF1, ADH4, SUSD2, SACK1B, TMEM79, IFT172, TAC3,
CDHR2, TNFRSF13C, PNLIP, TNFRSF11A, NPB, TTC7A, EPHA3, OR13G1, HJV, SPINT4, DCP1B, VCPKMT, KCTD16, STAT4, ZDHHC22, MBTD1, KCNH6, GOLGA5, STX12, HELT, DIO3, UBALD1, MEOX2, SLFN5, CASR,
ODF1, ATOH1, HDGFL2, EBF2, LMAN1L, NRL, SLC1A4, CASP6, GPR55, RBBP9, CR1L, TIMCC, MYL12B, UCN3, CNGB3, DCX, OR4E2, GDF15, TMEM238, HTATIP2, TCERG1L, STARD4, TXNDC17, GALNT5, NOD1,
HTT, AWAT1, CRELD2, FNDC9, HSPA2, HSPG2, ZFP1, SLC25A29, ENTPD8, BCL2, RGS2, RHCG, FBXO10, LRR1, SOX11, C19orf53, SPATA9, KCTD4, FLJ22184, IL33R, PNRC2, HPF1, CLEC7A, GNGT1, AGTRAP,
ZBTB49, UBE2R2, MAPK1, UTP4, SAMD11, RHBDL2, AFF4, ACAP2, BCR, CRPPA, KLHL14, ZFP57, NPTX2, XKR9, RABGAP1L, GALNT18, PCDH17, CCNA1, AIPL1, CREG2, CLSPN, RMDN2, PCSK7, MYO1A, PTOV1,
ADGRA1, BMP10, SLC1A5, FGF23, SLC7A6OS, SPMAP2, RERG, PTPRG, ITGAE, NR0B1, DNAAF5, IFT54, PPP2CB, TRIM21, LZTS3, ANAPC7, ATR, RTKN2, JPT1, CATSPERZ, FUBP3, SERPINA11, TRIM38, ARNT2, IRAG1,
GNG4, MSL3, PLAUR, DMWD, RAB40B, SDF4, GJB3, IL36B, AGGF1, AGBL2, LRRC3C, ATF7, TENT5A, LTBP1, PTPRO, SRD5A1, N4BP1, PTP4A2, DOCK7, ATG9B, SEC61B, NECTIN2, PIAS2, AICDA, SLC35F5,
NEIL1, SPDYA, PLPP2, NUBP1, DNAJC25, IL12RB1, ABCB11, H2AC4, PDPK1, TMEM273, LMLN, NPHP1, ALOXE3, AGBL1, ITGAX, MRPS33, MAGOHB, LSM1, PRPF18, WASHC3, NLRC3, SNAPC2, NR2E1, UVSSA, KNTC1,
PCCA, TMPRSS11A, ZNRF4, PAWR, MTFP1, PPP2R1A, ZNF471, ZFYVE16, DDC, BOK, PRKCSH, ANGPTL3, CD79B, EMP3, WDR25, FSCN1, SHC1, DUT, SLC22A1, YBX1, ALDH3B1, RPS6KA4, FAT3, STX1A, RAD1,
SCN3B, PAK5, ATP6AP1, BRD3, NR5A1, RIPK3, HDGFL3, VPS35, PTPRH, DGUOK, GPM6A, CYB5A, RNF138, STARD3NL, GTF2H1, ENC1, PILRA, WRNIP1, SPACA7, GPX5, PTP4A1, TOP3A, SPIDR, ARID3B, PCNP,
LRTM2, FUT7, GALNT2, LRRC15, OSTM1, PRPF3, SUSD3, ZNF839, PSD, PPM1N, CDH10, LRRC10, RAB3GAP1, FGF21, TRIT1, GPD2, SPRTN, PTPN1, SARDH, SSBP1, NDC1, GRB2, ZNF628, EHD2, CACNA1H,
GGCX, TFE3, DENND1A, PRMT1, GPA33, GNL2, SLC24A3, SLC39A6, SPAG11B, TRUB2, ALX3, HMMR, MRPL57, PGAM5, MED1, XIAP, PLEKHM3, THOC3, DONSON, PDE8B, ZNF569, COA8, GPR83, BLCAP, HNF4G,
GLB1L, ABI2, FAM229B, TPO, PTPRU, STK31, EIF1AD, GPSM3, FCRL5, TAFA5, FAM167B, TRPV1, CDH8, ANGPTL7, OSTC, RPL5, JAG2, B3GNT1, CGGBP1, LCN9, LRRC55, C1QB, CACNA1B, C6orf163, SLC25A14,
TLE4, GPER1, IBSP, ACOT4, WAC, IL10, DBN1, ANKRD46, XKR4, KEAP1, SPEN, ARL16, NEURL1B, LCN12, VSTM2B, TYMS, SLC25A26, IFITM3, CCER1, OLFM2, MEGF8, LIX1, RAB2A, VAPA, PCDHA3,
MTNAP1, L3MBTL1, CPNE1, PCDHA11, AK2, SIM2, TCF23, LOC100505767, MRAS, SHISA9, CCL5, CSMD1, TBXT, SEZ6L, SREBF2, NUDT11, LPAR6, ADSS2, PACS1, METTL27, HNRNPAB, TRERF1, UTP14A, RIPPLY2, CFP,
ESR1, GSPT2, PPID, ALG10, CEP295, LPCAT1, ADGRF1, EFTUD2, C16orf78, PALM3, ARVCF, ARHGAP28, SRD5A2, FAM151B, SPESP1, TACR1, FBXO25, AVPR1A, FAM120C, UNC13A, ABCB7, TGM6, PROKR2, SLC15A1, MORN4,
CERS4, MEST, NCOA5, MRPS6, RTL1, DEFB116, TMEM131L, CWH43, ZDHHC11, KIAA0040, RUNX2, PTGS2, PLEKHN1, CST7, NIPAL3, CST6, GTF2H3, TYK2, RXFP3, BMPER, BCAS3, RNASEL, BSDC1, GNAO1, RBM22,
ADIPOR1, ELF3, SMARCA4, KIDINS220, ZNF799, MBOAT7, BOLL, NOM1, TP53I13, MARCHF5, LRFN3, ADAMTS19, SF3B1, HIKESHI, SPATS1, USP1, PSMA5, TLE2, CYB561D1, GSTZ1, CDK15, CCDC51, STAU2, DLX4, TYW3,
NGF, TMEM132D, MRPL4, WIPI2, CCDC57, CLCN1, CA3, USP33, TM2D1, RAB44, DOHH, CNPY3, GATA1, COX17, FARSB, PCDHA6, NGB, IMMP2L, BPI, SMARCA1, CCNC, BCL10, ELFN1, CD180, TNFRSF19,
TMEM33, CLEC1A, MTCL3, CHFR, DUSP7, MED11, SCN4A, GCC1, LIMCH1, RIOX2, SLPI, GPS1, FST, ADHFE1, HSPA1L, CIDEA, BBS1, CSPG5, RNPEP, AGL, SYT17, DLX6, SNTG1, ERN2, CNTN6,
S100A4, CRYL1, OR4K5, PKIA, CNN2, TREM2, CFAP36, ARHGAP39, PPEF1, FBXW11, CIAO2A, PHKA1, PCDHA1, SPACA3, ASF1A, CACYBP, PFKL, WIPF2, IL1RN, NUDCD1, KALRN, PTBP2, PLEKHA3, HOXB3, MED4,
VWC2L, BRD1, SLC25A43, PRELID1, DCAF15, DDX3Y, SMIM23, TP53BP1, TRNT1, ADAD2, SLC38A7, STAMBPL1, OPN4, ZNF43, PRRC2B, SLC2A2, KRTCAP3, MMP3, SH3BGRL2, SIRPA, WDR6, CEMIP2, SNRPA1, MYEF2, NYX,
DENR, NTN3, SPDEF, PNRC1, ZSCAN5B, BPIFA3, SGCB, VIP, INTU, OR6N1, TAS2R10, FARSA, NEIL2, NFRKB, DCUN1D4, PNKP, FBXL2, ASF1B, ULK3, RGS9, HMX1, KIAA0319, RPL21, SH3GLB2, LMOD3,
NFKB2, SYNPR, ZKSCAN5, TRA2A, RASGEF1A, HMBS, SEMA4A, MRPL50, CDCA4, KREMEN1, POLR1G, PAXX, LRRC58, NLRP2, TEFM, DUSP22, KPNB1, CD4, LBX1, GMPR, NDOR1, C1orf174, ARHGAP31, ST8SIA3, FUT4,
SYDE2, DDOST, SYF2, ATP2C2, MTTP, EPHX2, S100PBP, PIAS4, ERP44, ZNF189, NPAS1, LENG9, BPIFB3, ICA1L, RHOV, P2RY14, ZAN, RPRD1A

Set: Cochlear nucleus, subpedunclular granular region
